Organism: Homo sapiens
Source: DoRothEA, low-confidence levels D and E
Confidence scale: A (highest, curated) to E (lowest, predicted from motifs or co-expression)

Confidence E, negative mode of regulation (1):
- CD2 (CD2 molecule)

Confidence E, positive mode of regulation (418):
ABCB10, ABHD8, ACBD5, ACTB, ADAM33, ADCK2, ADGRB2, ADO, AGBL5, AGGF1, AGPAT1, AIDA, ALKBH5, AMZ2, ANKRD18B, ANKRD33B, ANKRD40, ANXA6, AP1M1, AQR, ARHGAP33, ARID3A, ARL3, ARL6, ARMCX2,
ARSK, ASAP2, ASF1B, ATG4C, ATG7, ATL1, ATP23, ATP6AP2, B3GNT9, B4GAT1, B9D1, BACE1, BBOF1, BBS10, BCL2L13, BICD2, BMI1, BRAT1, BRD3OS, BRK1, C12orf57, C19orf44, C1orf216, C22orf39, C22orf46P,
C2orf76, C9orf40, CACNB2, CAT, CBX1, CBX2, CBX3, CCDC92, CCNY, CCZ1, CCZ1B, CD81, CD99L2, CDK11B, CDK5R1, CECR2, CEP162, CEP19, CEP63, CFAP36, CHCHD6, CHRNA7, CHST8, CHTF18, CIBAR1,
CKLF, CNOT10, CNP, CNPY4, COA5, COL9A3, COMMD8, COPE, CRIPT, CRMP1, CRTAP, CSNK1G2, CTCF, CUEDC2, CYP2U1, CYTH3, CZIB, DCPH1, DDX49, DFFA, DHFR2, DNAJA3, DNAJC11, DNAJC15, DNAJC8,
DOCK5, DRG2, DTNB, DUSP19, DYNC2H1, EBF2, ECHDC3, EEF1AKMT1, EFCAB14, EFR3B, EID2B, EIF5A, EML1, ENKD1, ENTREP2, EPB41, ERRFI1, FAAP24, FAM120C, FAM168A, FAM229B, FBXW9, FEZ1, FGD1, FHIP2B,
FKBP5, FKBPL, FLT3, FOXJ2, FOXK1, FZD3, FZD8, G2E3, GAREM2, GAS7, GATAD2A, GCSH, GET1, GFER, GLT8D1, GMNN, GNAL, GNPDA1, GPR158, GRK4, GSR, GTF2H5, H2AZ2, HIBADH, HIP1,
HIRIP3, HIVEP1, HNRNPA2B1, HORMAD2, HPF1, HS3ST4, IFT22, IFT46, IFT52, IFT54, IFTAP, IGFLR1, ILF3, INSL6, IPO11, IRF4, IRF7, ITGB1BP1, ITSN1, KANK1, KAT14, KAT7, KAT8, KATNAL1, KAZN,
KBTBD11, KCNC1, KCTD15, KCTD2, KCTD20, KDM1B, KIF3A, KIF3C, KLF16, KLHDC10, KLHL12, LACTB2, LBH, LIN37, LLGL1, LMNB2, LRRC56, LRRCC1, LSM14A, LYRM1, MAGEH1, MAP2K7, MAP9, MAPK1, MAPK7,
MAPKAP1, MBD3, MEGF8, MFAP3L, MFF, MIMS2, MIR1915HG, MKX, MOCS2, MPHOSPH8, MRPL20, MSANTD4, MTNAP1, MTURN, NAP1L1, NAP1L4, NCOR1, NDRG3, NEK1, NEK9, NFE2L1, NFYB, NKX2-4, NME4, NME7,
NOL10, NOL4L, NOP14, NPHP1, NPR2, NR2C2AP, NR2F6, NSD2, NSL1, NSMCE3, NT5C3B, NUDT16, NUP210, ODAD4, OSBPL3, OTUD7A, PABPC5, PCNA, PCTP, PCYOX1, PDE3B, PDE4C, PDE6D, PDIK1L, PDSS1,
PEG3, PIGL, PIGV, PIK3R5, PIP4K2B, PJA1, PKMYT1, PKNOX1, PLIN2, PLPBP, PNMA1, PNMA8A, POGLUT2, POLR1F, POLR3GL, POTEB, POTEB2, PPP1R21, PPP1R3E, PPP2R5C, PPP2R5D, PRSS21, PRSS27, PSENEN, PSIP1,
PSMA1, PSMG2, PTCD2, PXMP4, PXT1, RAB11FIP2, RAB28, RAB29, RAC1, RAD51C, RANBP6, RAPGEF5, RBBP7, RBFOX2, RBPMS, REPS2, RGS12, RIC8B, RIMKLB, RMDN1, RNF130, RPGRIP1L, RPL18A, RPL21, RPL39L,
RPUSD1, RSRC1, RTF2, RTL5, RTRAF, RYK, RYR3, SAP30L, SBK1, SCD5, SCNN1G, SCRN1, SEC13, SEPHS1, SGCB, SGSM2, SH2B1, SHC2, SKI, SLC39A10, SLC44A2, SLC66A3, SLFN13, SMARCA2, SMARCE1,
SMCR8, SMIM10L1, SNUPN, SNX10, SNX14, SNX21, SNX3, SORBS3, SPART, SPAST, SPG21, SPOP, SRCAP, SRSF10, SSH2, STXBP4, SUFU, SVIL, SYT11, TADA3, TAF12, TARDBP, TASOR, TBC1D10B, TBC1D5,
TCEANC2, TCP11L1, TCTN1, TEAD3, TFCP2, TGIF1, TGIF2, TGIF2-RAB5IF, THYN1, TIMMDC1, TM2D2, TM7SF3, TMEM14A, TMEM170B, TMEM184A, TMEM218, TMEM222, TMEM230, TMEM242, TMOD2, TNFRSF12A, TOP3A, TOR1AIP1, TOR1B, TPGS2,
TPRG1L, TPTE, TRIM37, TRNT1, TSPYL4, TSR1, TTC1, TTI2, TXN2, U2AF1L4, UBTF, UBXN6, UNC50, USP27X, USP42, VANGL1, VCF2, VCP, VMO1, VPS33A, WASHC3, WDR37, XKR8, ZBTB14, ZBTB40,
ZC3H10, ZCRB1, ZFP1, ZFP14, ZFP37, ZFP90, ZFTA, ZFYVE21, ZNF184, ZNF263, ZNF287, ZNF343, ZNF438, ZNF569, ZNF714, ZNF730, ZNF781, ZNF98

Transcription factor: TCFL5 (transcription factor like 5)
